GO term: sterol transport
Species: Bos taurus
Database: Gene Ontology annotations
Description: The directed movement of sterols into, out of or within a cell, or between cells, by means of some agent such as a transporter or pore. Sterols are steroids with one or more hydroxyl groups and a hydrocarbon side-chain in the molecule.
Identifier: GO:0015918
Parent terms: is a lipid transport; is a organic hydroxy compound transport
Child terms with annotated genes: cholesterol transport (40); intracellular sterol transport (23)
Aspect: biological process
Evidence codes: IEA electronic annotation

Genes annotated directly: involved in, IEA (7):
SCP2 STARD3NL MTTP NPC2 STAR A0AAA9SJ06 OSBP

Further genes annotated to more specific terms (37):
ABCA1, ABCA5, ABCA7, ABCG1, ABCG4, ABCG5, APOA1, APOA2, APOA4, APOB, APOE, ARL8B, ARV1, CD36, GRAMD1C, LDLR, LIPG, LOC132345653, NPC1, NPC1L1, OSBPL1A, OSBPL2, PIP4K2A, RELCH, RILP,
SCARB1, SOAT2, STARD4, STARD5, TCAP, TPCN2, TSKU, VPS4A, VPS51, VPS52, VPS53, VPS54
